Organism: Drosophila melanogaster
Source: Gene Ontology annotations
Aspect: molecular function
Evidence codes: IDA direct assay; IEA electronic annotation; ISS sequence or structural similarity; TAS traceable author statement

Genes annotated directly (2):
- Gp93 (Glycoprotein 93): enables, TAS PMID:28275054; IEA
- Hsc70-4 (Heat shock protein 70 cognate 4): enables, IDA PMID:26590345

Genes annotated directly: enables, ISS (11):
- CG7182 (uncharacterized protein)
- Hsc70-1 (Heat shock protein 70 cognate 1)
- Hsc70-2 (Heat shock protein 70 cognate 2)
- Hsc70-3 (Heat shock protein 70 cognate 3)
- Hsp68 (Heat shock protein 68)
- Hsp70Aa (Heat shock protein 70 Aa)
- Hsp70Ab (Heat shock protein 70 Ab)
- Hsp70Ba (Heat shock protein 70 Ba)
- Hsp70Bb (Heat shock protein 70 Bb)
- Hsp70Bbb (Heat shock protein 70 Bbb)
- Hsp70Bc (Heat shock protein 70 Bc)

Genes annotated directly: enables, IEA (15):
- CCT1 (Chaperonin containing TCP1 subunit 1)
- CCT2 (Chaperonin containing TCP1 subunit 2)
- CCT3 (Chaperonin containing TCP1 subunit 3)
- CCT4 (Chaperonin containing TCP1 subunit 4)
- CCT5 (Chaperonin containing TCP1 subunit 5)
- CCT6 (Chaperonin containing TCP1 subunit 6)
- CCT7 (Chaperonin containing TCP1 subunit 7)
- CCT8 (Chaperonin containing TCP1 subunit 8)
- ClpX (Caseinolytic protease chaperone subunit)
- Hsp60A (Heat shock protein 60A)
- Hsp60B (Heat shock protein 60B)
- Hsp60C (Heat shock protein 60C)
- Hsp60D (Heat shock protein 60D)
- Hsp83 (Heat shock protein 83)
- Trap1 (Trap1)

GO term: ATP-dependent protein folding chaperone
Binding to a protein or a protein-containing complex to assist the protein folding process, driven by ATP hydrolysis.
Identifier: GO:0140662
Parent terms: is a protein folding chaperone; is a ATP-dependent activity
